GO term: cellular response to interleukin-11
Species: Bos taurus
Database: Gene Ontology annotations
Description: Any process that results in a change in state or activity of a cell (in terms of movement, secretion, enzyme production, gene expression, etc.) as a result of an interleukin-11 stimulus.
Identifier: GO:0071348
Synonyms: cellular response to IL-11
Parent terms: is a response to interleukin-11; is a cellular response to cytokine stimulus
Aspect: biological process
Evidence codes: IEA electronic annotation

Genes annotated directly (1):
- SBNO2 (strawberry notch homolog 2): involved in, IEA
